Organism: Mus musculus
Source: miEAA, GO Annotations indirect mature

microRNAs (65):
- mmu-miR-665-3p
- mmu-miR-1264-3p
- mmu-miR-466d-3p
- mmu-miR-122-5p
- mmu-miR-669m-3p
- mmu-miR-339-5p
- mmu-miR-5135
- mmu-miR-340-5p
- mmu-miR-742-3p
- mmu-miR-223-3p
- mmu-miR-3089-5p
- mmu-miR-466i-3p
- mmu-miR-466l-5p
- mmu-miR-466b-3p
- mmu-miR-3475-3p
- mmu-miR-324-3p
- mmu-miR-466k
- mmu-miR-211-5p
- mmu-miR-363-5p
- mmu-miR-10b-5p
- mmu-miR-1195
- mmu-miR-3062-5p
- mmu-miR-467g
- mmu-miR-34b-5p
- mmu-miR-466a-3p
- mmu-miR-546
- mmu-miR-7b-5p
- mmu-miR-136-5p
- mmu-miR-541-5p
- mmu-miR-466n-3p
- mmu-miR-298-5p
- mmu-miR-155-5p
- mmu-miR-1199-5p
- mmu-miR-5114
- mmu-miR-466d-5p
- mmu-miR-758-3p
- mmu-miR-466p-3p
- mmu-miR-188-5p
- mmu-miR-149-5p
- mmu-miR-706
- mmu-miR-3065-5p
- mmu-miR-425-5p
- mmu-miR-466c-3p
- mmu-miR-5098
- mmu-miR-9-5p
- mmu-miR-10a-5p
- mmu-miR-362-5p
- mmu-miR-709
- mmu-miR-804
- mmu-miR-297b-3p
- mmu-miR-876-5p
- mmu-miR-181a-5p
- mmu-miR-466f
- mmu-miR-466i-5p
- mmu-miR-204-5p
- mmu-miR-466e-3p
- mmu-miR-5133
- mmu-miR-26a-5p
- mmu-let-7b-5p
- mmu-miR-30e-5p
- mmu-miR-17-5p
- mmu-miR-3961
- mmu-miR-15a-5p
- mmu-miR-3082-5p
- mmu-miR-24-3p

microRNA set: histone methyltransferase complex (GO:0035097)
